GO0030968 endoplasmic reticulum unfolded protein response
Rattus norvegicus, miEAA, miRWalk GO mature

microRNAs (3):
rno-miR-322-5p rno-miR-16-5p rno-miR-15a-5p
